Organism: Homo sapiens
Source: GenCC gene-disease validity submissions

Genes (1):
- CITED2 (Cbp/p300 interacting transactivator with ED-rich tail 2): limited (unknown, Labcorp Genetics (formerly Invitae)) PMID:11694877 PMID:16287139

Disease: ventricular septal defect 2
Identifier: MONDO:0013748
